iron ion transmembrane transporter activity
Mus musculus, Gene Ontology annotations

Enables the transfer of iron (Fe) ions from one side of a membrane to the other.

Identifier: GO:0005381
Synonyms: iron cation channel activity; iron channel activity; iron transporter activity; transmembrane iron ion permease activity; transmembrane iron permease activity
Parent terms: is a transition metal ion transmembrane transporter activity
Child terms with annotated genes: ferrous iron transmembrane transporter activity (6)
Aspect: molecular function
Evidence codes: IBA biological aspect of ancestor; IDA direct assay; IEA electronic annotation; IMP mutant phenotype; ISO sequence orthology; TAS traceable author statement

Genes annotated directly (8):
- Slc11a1 (solute carrier family 11 (proton-coupled divalent metal ion transporters), member 1): enables, IDA PMID:9730978; IBA; IEA; ISO
- Slc40a1 (solute carrier family 40 (iron-regulated transporter), member 1): enables, IDA PMID:10828623; IDA PMID:15514116; IEA; IBA; 1 more
- Mcoln1 (mucolipin 1): enables, IMP PMID:18794901; IEA; ISO
- Slc25a37 (solute carrier family 25, member 37): enables, IMP PMID:16511496; IEA; ISO
- Slc11a2 (solute carrier family 11 (proton-coupled divalent metal ion transporters), member 2): enables, IDA PMID:16142913; ISO; IEA
- Mcoln2 (mucolipin 2): enables, IDA PMID:18794901
- Tfrc (transferrin receptor): enables, TAS PMID:10192390
- Slc39a14 (solute carrier family 39 (zinc transporter), member 14): enables, IDA PMID:21653899

Further genes annotated to more specific terms (2):
- Mmgt1 (membrane magnesium transporter 1)
- Slc25a28 (solute carrier family 25, member 28)
